Organism: Candida tropicalis MYA-3404
Source: Gene Ontology annotations
Aspect: cellular component
Evidence codes: IEA electronic annotation

Genes annotated directly (1):
- CTA26 (Cta26p): part of, IEA

GO term: core mediator complex
A protein complex that interacts with the carboxy-terminal domain of the largest subunit of RNA polymerase II and plays an active role in transducing the signal from a transcription factor to the transcriptional machinery. The core mediator complex has a stimulatory effect on basal transcription, and contains most of the same subdomains as the larger form of mediator complex -- a head domain comprising proteins known in Saccharomyces as Srb2, -4, and -5, Med6, -8, and -11, and Rox3 proteins; a middle domain comprising Med1, -4, and -7, Nut1 and -2, Cse2, Rgr1, Soh1, and Srb7 proteins; and a tail consisting of Gal11p, Med2p, Pgd1p, and Sin4p -- but lacks the regulatory subcomplex comprising Ssn2, -3, and -8, and Srb8 proteins. Metazoan core mediator complexes have similar modular structures and include homologs of yeast Srb and Med proteins.
Identifier: GO:0070847
Synonyms: C mediator complex; S mediator complex
Parent terms: is a RNA polymerase II transcription regulator complex
